Gene set: SP1
Species: Homo sapiens
Database: Harmonizome dataset JASPAR Predicted Human Transcription Factor Targets 2025
Description: Sp1 transcription factor. The protein encoded by this gene is a zinc finger transcription factor that binds to GC-rich motifs of many promoters. The encoded protein is involved in many cellular processes, including cell differentiation, cell growth, apoptosis, immune responses, response to DNA damage, and chromatin remodeling. Post-translational modifications such as phosphorylation, acetylation, glycosylation, and proteolytic processing significantly affect the activity of this protein, which can be an activator or a repressor. Three transcript variants encoding different isoforms have been found for this gene. [provided by RefSeq, Nov 2014] (NCBI Entrez Gene Database, 6667)
Link: https://ncbi.nlm.nih.gov/gene/199699
Set type: transcription factor
Association: target gene-transcription factor associations predicted using known transcription factor binding site motifs
Measurement: association by computational motif search

Genes (2500):
CPLX1 SYCE3 TAF4 PPP2R5C RNF213 PASD1 RNASE7 NOVA2 ARRDC1 ZNF512B IGLON5 TESMIN CARM1 HIPK2 CAMK2G R3HDM4 TSPYL2 LMBR1 MAP3K15 GAREM2 GSDMA KCNH8 BAIAP2L1 ADNP RFLNA
PMM1 ZXDC PLXNB2 MRPL23 ZBTB7A LEPROT TRABD2B GRID1 BSG MEX3D NXN IRF2BP2 NETO1 COMMD3-BMI1 ADCY8 MGAT4B TMEM240 TMEM253 PRDM15 TVP23C-CDRT4 AGRN KIFC2 RBPMS2 PHF7 RIMS4
PPP2R3B ASMTL RORA CSNK2A2 PKDCC UPP2 FBXO11 CLMN CPTP SLC45A4 PLPP2 LMNA GRTP1 PRDM16 LTBP3 SALL3 PLPPR3 BRD1 CTCFL RUNX1 NR2F6 IQUB AKT3 ECHS1 MEX3A
RANBP9 USP34 RNF170 CUEDC1 GSDMD ATXN2 CCDC188 TMEM132C CACNG4 BHLHA15 KDM2A PRCD ACVR1 CCDC110 ZCCHC14 EML3 SRMS BEND7 ZBTB7B PTPRH SF1 TGIF2-RAB5IF STK39 KCNK9 TIMP2
ANKH FAM78B SUMO2 KAT2B LHFPL3 SDC3 BACH2 SAMD14 ZNF579 SALL1 PTPN12 INTS11 LRP5 CAMK2N2 JAZF1 GDNF PDZD4 CD99 BCORL1 MSI1 QTGAL CAPZB CUL3 KMT2C PLD5
CNIH3 TSC22D1 ZNF618 ETF1 SRCIN1 TMEM276 SOWAHC PHRF1 PRAME CAMK2N1 KIF26A SLC6A8 F8A2 IGF2BP2 METRNL ARPIN-AP3S2 KAT6A SATB1 AUTS2 AGO2 PIANP MXD4 SND1 KREMEN2 RNF228
ATP6V1E2 PRKD2 CELF6 ENAH CRHR1 EZR REV3L TTLL8 CACNA1H NPRL3 UBE2L5 FNDC10 CARD19 CCDC92B DIRAS1 B3GAT1 VGF MACF1 PRICKLE4 MPP3 FOXI3 ZNF319 WDR45B ZFP41 DRD4
SLIT3 GATAD2B MAX ARPC4-TTLL3 CLSTN1 VEZF1 CTNNBIP1 ADAMTS2 RNF208 KCNJ10 PDE8B MRPL41 SAMD1 MLLT6 SCO2 LRRC37A3 TCEA2 DOK7 CAMTA1 VEGFC PWWP2B KLF16 MAP3K21 CDKN1C F8A1
JPH4 KDM7A SAE1 KLF3 ZNRF3 SEPTIN10 ANKRD9 ZSWIM6 MAP4K2 RNF38 DIP2C CASKIN1 PKN1 GIGYF1 ZNF367 TULP4 SLC2A4RG NAT16 TEAD3 WEE2 DENND11 SMURF1 MTSS2 SLC8A2 ZBTB44
SPAM1 NAA38 NOVA1 POU4F2 PRKCA DNMT3L MAGEA9B PKMYT1 C2CD4C TRAF3 TRIM17 SOX18 MIER2 WWC3 NR1H2 ZFPM1 CYB5R1 GSG1L FOXF2 CDC25B HOOK3 LRRC73 MTUS2 SHANK1 GABRD
GALNT9 POGZ RREB1 ZC3H12C CDC42BPB PHF21A GSE1 KCNQ2 KCNQ1 GAS6 SKIL SLC25A23 IRX2 CCDC112 SHC2 TUT4 CACNA1B FAM131C NPHP3 HES5 GRK5 FZD7 LRIG1 XKR6 TBKBP1
SLC22A31 JAG2 FASN TMEM40 CERS1 DOC2B KLF4 PDE9A PPP1R15B PODNL1 EPHB4 CERK AXIN1 APBB2 CENPB SPRED2 ZNF865 EIF4G3 SLC5A3 GRIK5 RILPL1 CCNI RAI2 HID1 CACNG7
SPRN ZFP28 GPR137B NR6A1 CHD3 MSRB2 PPP2R2C KCNK3 CSMD2 HLA-DMA TFAP4 NTF3 SLCO3A1 CDH4 NHSL1 PRKD3 NRARP MED13L ZNF395 SCMH1 MEIS2 TBC1D10B CHMP1A SPATA33 SPNS1
ULK1 UCMA BMP8B DAGLA SCD5 MEIS3 POLR1D FZD2 NACC2 TMEM164 PARD3 RNASEH1 CIMAP1A ALPL LY6H FA2H SBNO2 FBXL4 TRIM62 SLC25A1 MLLT1 RASGRP2 SRRM3 EPHA1 SEPHS1
TCERG1L APCDD1 CUX1 WNT4 NDST2 PUSL1 SLC18A3 TTYH3 AP1S2 EFNB2 ARSD LHX4 FOXC1 FGD1 DUSP8 SUSD4 PPAN-P2RY11 NEMP1 MAGEA2 FAM174C ADRB1 PTPRT CHD6 SMIM24 PATZ1
ZKSCAN2 PRRX2 LRRC4B PSIP1 CARD11 P3H3 PLXNA3 UBL4A LINC02893 ZBTB21 MAN1C1 PXDN RNF103 LPCAT1 ZBTB20 B4GALT5 NOTCH3 TNFRSF13C PIWIL1 TAFA5 KIAA1549 CDK2AP1 CRTAC1 TRIB2 SMIM44
SLC66A3 ALX3 FBN3 AMMECR1L RGS11 NSMF STX1B DBNDD1 BRD3 JAKMIP1 SPPL3 KIF12 TBC1D5 NUDT14 KDELR2 CDH23 ANKS1B H4C15 PLA2G12A SMURF2 TEX9 SACK1G SYP NCOR2 SMIM29
ELF4 PREX1 RGS19 OPRL1 ZNF362 SSH2 MARCHF11 TMEM65 TBC1D10A SLC66A2 VPS37D STRN GNB1 CHRM4 CNNM4 TSHZ3 FOXF1 MAGED4B BACE2 STUB1 NOC2L ING3 PARD6G SCT GNG4
LDOC1 FYN GAL3ST3 BRAF TMEM163 CEP72 ARHGAP22 CKB CHEK2 EGR3 PLCD3 MLXIPL PMEPA1 PAQR9 FOXA2 NDRG3 BMP1 IRX5 BCL2 CHML IHH PDGFB NATD1 IFNGR2 PLEKHA7
CYS1 SETBP1 MYL11 CEBPA RND2 MAGEA10 RPS6KA1 STUM BCL11A STON1-GTF2A1L PDLIM7 SH3BP2 HIF3A ATP5ME ATRNL1 PATL1 ANO7 ZBTB34 LIN28A TRNP1 GREB1L TSPY10 SLC12A7 HP1BP3 UBA3
HOXD10 NUTM2E WDFY1 TWSG1 RGMA CORO1B MAPK9 GATA2 RAB6B MLLT3 SPATA6 KPNA3 UAP1L1 MYO19 INO80 ZNFX1 CELSR1 ENOX1 CBX7 PRICKLE1 KHDRBS3 PURG WRN FAM193A ACBD4
FXYD6-FXYD2 NRTN NELFA CASK PPP3CB PPDPF ENTPD8 RASA2 CACNG8 DVL1 PPP1CA TET3 ARHGAP8 CLCF1 N4BP2L1 TTC7B NPHS1 AFDN SESTD1 TMEM158 MARCKSL1 UBE2J2 CRB2 BOLA2B POU3F2
FBXO2 CCDC102A ST6GALNAC4 TMEM150C SH3KBP1 RFNG MMD2 CYP46A1 FUOM MAPK11 SAMD4B GFPT2 INSYN1 CCNF CSAG3 WWC2 SCRIB CAMSAP2 TOX2 ZMIZ1 PRKX CAMK1D LOXL4 SYCE1 KLHL25
VAMP2 NR1D2 ZC3H7A NOL4L MEIS1 SLC7A1 STK24 NPTXR PLXND1 KIF13B SPAG9 ZNF704 GOLGA6L1 TMEM121B CACNA2D2 SMIM10L2B LOC390937 ATP11B NUP160 PFN1 DNPEP ANO1 ZSWIM9 VAT1 INSYN2A
KLF12 DCAF12L2 MFHAS1 BEAN1 HS3ST5 MMS19 CLYBL UBR5 EOLA2 AP5B1 UTP18 ADAMTS5 EHMT1 UBTD2 GABBR1 FLNC ZYX SHKBP1 TPT1 ZFR GRIFIN ARHGAP23 EN2 LAMA5 EPS8L2
AP1G1 FBXL20 FOXE3 USP46 CASZ1 ASPHD1 PPP1R16A SEPTIN5 CHKA GNL1 EPN1 ADGRG2 GDF7 RFX4 HEG1 XPO7 LMNTD2 GNAQ ELAPOR2 WDFY3 PRKN ACOT7 WDR53 COBL GNAZ
UTF1 RIPK2 DLG5 PAH GPR26 ZNF611 YPEL4 MAPK1 HOMER3 CNOT6L CYFIP1 ZFTA POU6F1 CADM4 UNC13D BRAT1 HERC4 ATP13A2 SGSH ZFP36L2 IL11 PINX1 IGF1R DNER ZNF516
ONECUT3 YPEL3 PRXL2C NANOS1 ADGRL1 JMJD7 JMJD7-PLA2G4B CANT1 CRMP1 ERBB3 BRINP1 PYGO1 PDGFC IQSEC1 C1RL AFF4 FOXH1 COX20 RAPGEF2 PLCXD1 CACNB4 DENND5B SHISA7 PBX2 SHANK3
KANK2 GUCY1A2 SEMA3F SQSTM1 PRKCSH NKX2-2 MROH1 PRSS27 UBE2O H3C13 SLC25A29 KCTD1 PPP2R5E DPYSL4 DRAP1 RIMS2 ANK1 BEND5 WDR47 TUBB4A PRR18 SOX11 RGS9BP RNF152 TLE1
SLC25A6 USH1G DOCK9 PFKL CCSAP GNA13 DPF1 AGPAT2 SDK1 CIB2 GPR27 PKP2 RTL6 TNFRSF12A PPP6R1 KLK6 SMG6 ARSA PRTFDC1 SERTAD2 BRD7 SH3GLB2 GOLGA6L2 USP48 AGAP1
CHD7 CDK17 PPFIA3 VENTX PID1 PDZD2 RTN4RL2 PALM ENPP1 RASA4B RGS12 ABTB1 ARHGDIG NECTIN2 NGFR SEMA4D ZFYVE28 CRIM1 MARCHF10 DYNC1LI1 NKX6-2 CREBBP CAMSAP1 FRMD1 ACVR1B
SCAF4 TTC6 E2F1 REV1 MTURN GOLGA2 MYB PIERCE1 CDK9 ZNF703 SYDE2 SRPK1 MAPK12 ADCY7 KCNK12 SACK1F FAM131B DOCK6 NPPC CDYL2 SGPP2 PANX2 ARVCF AP3D1 UBTD1
ZNF160 EBF4 H2AC11 RTL5 HIVEP3 ZNF347 MED26 SGSM2 ATP8B3 TGFB1 FZD10 XYLT1 TMEM266 CEBPB DPP9 KLHL32 MMP24OS AZIN2 RABAC1 ARHGEF17 TRIP6 WASL CFAP99 KLK8 SMARCC2
PRR5-ARHGAP8 ZCCHC24 UQCR11 RING1 ZDHHC21 KIF21B HDAC5 PTPRJ GPR12 PITPNM3 ATP2A3 CBX6 GLUL SURF1 MAFA NALF2 KIAA1755 MDGA2 FIZ1 CCKBR SMAD2 ENTREP3 LONP1 SP3 ACAA2
DUSP16 CDH2 SS18L1 DECR2 ECI2 EIF4EBP1 ABR CCDC42 ERICH1 PABIR2 NTRK3 GPSM1 INAFM1 H1-10 ETNK2 U2SURP ZBTB25 SFPQ MAFB TFPI GOLGA6L6 ZIC2 FGFR3 ARFGEF1 TXNDC16
CXXC4 SH3PXD2A RHBDL3 VSTM5 KDELR1 PTGIS ANP32A ASTN2 CSMD1 IDH3A FBXL17 CSTB SLC2A1 B4GALT1 AGPAT3 ZNF385A GNG8 TPTE CBFA2T2 MARCHF4 MDK NUAK1 ASPNAT ADGRB2 FLT4
DNAAF9 ST6GALNAC2 MN1 ARHGAP12 PSCA TLE5 POU2F1 PEMT ZIC5 PDPK1 POPDC3 MXRA7 CRTC3 HCN4 HNRNPL SCN5A SAMD12 HDAC4 RAP2A NCS1 LRRC10B ARHGAP32 EMP3 LPIN2 NPAS2
GRIN2B CHD1 ACTC1 ABITRAM RASIP1 RHEB PTK7 DUSP9 PUS1 UBE2Q2 CDPF1 TCF3 PIAS4 CRYZ TYW3 IDNK FAM20B RBMS1 ASCL1 CCDC78 NOG UBE2Z PIAS3 SYN1 PLEKHM1
TP53INP1 PABPC4 SEMA6B LSM14B NELFB FOXO6 SENP3 IER5L CNRIP1 AFAP1L1 CISH CPLX3 OAZ2 NR3C2 SCN1B CNOT6 ZNF232 RAB22A SCAF1 PRPSAP1 CBX2 TMEM151B KCND1 SOCS1 GRK2
FOXP1 TNIK AMPH CD177 PEDS1 GOLGA6L24 MCF2L TERT MEGF9 RNF217 GAS7 TPRG1L ESAM TRMT1L VMAC FAXC PAFAH1B3 KCNB1 FBXO41 SLC35E4 NCKAP5L ANKRD52 SLTM PSME2 TELO2
RFX3 HEBP1 CDH24 NT5DC3 ZNF609 BAD EPS15 FCHSD1 DLGAP4 LZTS1 NKD1 FIGLA RASA3 NRAS KCNJ8 REPS2 ARHGAP9 EGLN1 TP73 SUV39H2 CHSY3 UACA SEZ6L2 MAFK CELSR2
INAFM2 ITPRIPL2 KCNK1 NKX2-8 MCM7 ODAD1 PJA1 LRFN1 GMFG BEGAIN TNRC6C LMTK1 HPN TWIST2 GSDME ADCY5 DHX58 IRS2 SEMA5A BID APBB1 PABPC1 STAU1 ITM2C ASTN1
LY75-CD302 DLGAP3 OLFM2 CPNE5 DISP3 CLBA1 CDC34 PLEKHD1 MRPS6 HLF ZBTB46 TTL RTN2 MOB3A PPM1J TSPAN9 GPC4 UBL3 NKRF SP5 TNS1-AS1 XXYLT1 ALOX5 ADAMTS9 WT1
PRPF40A PITPNM2 BAHD1 USF2 INSR SYDE1 RSF1 ROCK1 VAX2 TPBGL PTGR3 GIT1 STRN4 TMEM245 GRB14 USP25 MCFD2 ADAM12 ADCK5 YARS1 SLC16A11 TRIM65 SLC9A5 FZD4 ECHDC3
PPP1R18 DIPK1A PPP1CC ZDHHC23 GPC1 RAB6A CARS2 MBTD1 FSCN1 TNFRSF11A SH3PXD2B ZMYM2 VCY HS3ST4 HMCN2 PUS7 STARD9 ELOVL1 CABLES2 KCNIP2 SUN1 CHKB KRI1 PROC OAF
MEF2D FOXO1 ESYT3 PDLIM4 KLHL13 ZNF384 ARHGEF25 TRERF1 PDLIM1 HNRNPDL COX7A1 KIF26B KCNA4 SBNO1 PHF12 CSAD ZC3H4 H1-0 TMEM255B METAP1 PIKFYVE LONRF2 OBSL1 ZSWIM4 GATA6
RAD21 ALPK3 BBLN SLC16A2 SRSF9 EPOP SMAD9 REEP1 EIF4E1B HRK CBLN3 TCTA GOLGA6L7 NUBP2 SNX30 MESP1 OPRD1 GDPD5 PKP4 MZT2A SLITRK3 AGTPBP1 ZNF7 LLGL1 ATXN7L3
TMEM161B C2CD2 SPPL2A FCHSD2 AAMDC SLC27A4 TANGO2 LRRTM1 PSD2 CABP7 PTPRA RASSF2 TXN2 HOXA13 TMEM259 MMP23B RNF157 VSTM2L SETD2 BRSK2 FBLN5 FAM120C NCCRP1 SDCCAG8 MGAT5B
SNTA1 BCL9L TRAF6 RAG1 CALM3 GCLM AFG3L2 KCNC4 ZNF296 GCSH EEF2KMT ZNF423 STRN3 MTA1 JPT2 DOCK5 HSDL1 DNAAF1 KIF3C FAM120B DDX59 TBX2 EEIG1 GPM6B FBXO33
PRKAA1 TCF20 CACNG6 BRF1 TASOR ZBTB12 CD99L2 AIF1L IFT25 UQCC5 CTXN1 SLC66A1 MAF PPP4R1 SLC6A20 SNAI3 NECTIN1 AKAP17A MBD6 GPRIN1 DRC4 WDR86 LRRC24 KCNH6 DPY19L1
COLEC11 GOLGA6A WNK4 CHST2 HYI CXCR4 MAP2K2 RNF19B HES2 FRMD5 TPPP PDIA2 SOX12 SLC25A37 EPHX3 IGSF21 ITPK1 TBC1D25 ZHX3 GABBR2 SLC38A10 NLGN1 HEATR6 BTG1 PKD1
PGM3 ACTR1B BRWD3 SLC39A7 PIGP FOXD1 XPO5 NTN4 ZCCHC10 HOXD13 ADRA2B TBPL2 PRR3 STAC2 DIAPH1 RAPH1 PPP4R2 PITX1 RASA4 CDIP1 GLRA1 HAPSTR1 TEAD2 NADSYN1 DGKK
FBXW7 PRPH2 SNCB FOXD2 IQGAP1 INPP5E SIAH2 MAN1A1 RASGEF1A ENTPD2 MPST PAQR5 ADCYAP1R1 PGGHG ADORA1 CSPG4 ERFE MRGPRE B3GAT2 DPP4 PDXK ANKRD13B CBX4 CBFB KLHL17
SALL4 EFNA2 LRP12 GARRE1 ASAP1 STAG3 DCUN1D5 HNRNPF TMCC3 SETD3 TRIM7 COL24A1 FBH1 B4GALNT3 S100A10 SMG1 DYNLL1 AMDHD2 DEGS2 RBFOX3 PPIB RNF126 CFAP418 AURKAIP1 RAPGEF5
ARFRP1 SNTG2 ZNF492 GOLGA6L10 CPVL HIC1 EFHD2 DUSP2 KRT8 SELENOO PGBD5 CLCN2 TMEM59L ZNF511-PRAP1 AADACL3 CACNB1 DOCK7 IFNLR1 NAT14 DHRS1 HS2ST1 MNX1 RPL22 ADAMTS7 HRURF
BNIP3 RYK INPP5A ZBTB24 MYO1E CTNS SHPK ZNF652 DNAJC22 FNIP1 SPINDOC TPTEP2-CSNK1E CCNK SH3D19 SLC39A13-AS1 DYRK1B ELFN1 VANGL1 SEZ6 RIBC2 SMC1B ST20-MTHFS ITGA5 RNF145 CAMTA2
DAZAP1 LRRC38 PCDHB16 FBXL16 F8A3 TMEM275 ORAI3 IRAK1 TPSD1 PAPSS2 POC1B-GALNT4 NXPH4 CEBPD AP3B2 PKIA MED14 PIGZ ZDHHC3 TMEM44 NKIRAS1 TGFB3 MMP28 NECAB3 CDHR3 HMX1
PRTG B3GNT8 BEND6 FHIP1A SLCO4A1 PIP4K2B H2AX KCNMA1 GSKIP RRAGD NEDD4 GNG7 ERN1 SIK3 LIN7A LATS2 ACSS1 HHEX BICC1 TIRAP MTCL1 GALNTL6 CFAP43 RAB28 CYB5R3
SYPL1 DUSP7 MAGI1 PTPN21 KCNAB3 ZFAND5 DLX2 ZNF827 ARHGAP36 TDRP CYP24A1 VOPP1 RHOXF2B RTL8B TP53I11 KCNQ3 SSTR3 CDC42BPA B4GALNT1 HPCAL4 P2RX2 DCLK3 MATN3 INHBB MKRN1
FKBP8 GRM2 PPM1H LMX1A MAPK15 EXT1 DOT1L NRG3 ELOVL2 CLDN3 FAM193B GOLGA6L26 GATA5 FOXO4 KSR2 MAP4K5 TRIM52 RCAN2 WWP1 RNASEH2A POPDC1 LINGO3 RPL7 TRIB1 DCAF15
KHSRP ZBTB2 SFRP1 PPP1R9B AKIRIN2 FAM78A CDON SLC49A3 CDHR5 PAX1 GDF6 LGALS12 NKX1-1 COL22A1 CRELD1 CCDC122 ATP11A KCNMB4 TMEM50B TNNT3 CTHRC1 ZMYND19 EGLN2 XKR7 NKX1-2
TRMT61A PLEKHA5 MSX1 TRPM2 TARS3 POLD1 ADAMTSL5 KCNG2 RNF103-CHMP3 SYNC CATSPERG COL18A1 NCOA6 CCSER2 ZNF385B MYO5B KCNK15 INPP5F NECAB2 DPYSL2 CMTM4 DBN1 FJX1 SMIM7 EBAG9
SKIDA1 PCDH10 HSPA8 PHOSPHO1 ATP8A1 TRAPPC3 BAMBI MECOM KEAP1 CRYL1 NKAIN2 GRSF1 RAB11FIP4 ATP2A1 ZNF318 JMJD1C ATP5PF FBXL3 RGL2 FLYWCH2 HAUS7 SYT15B WIZ TGFA PTPRD
GLI1 SEMA7A ITPKC DNAJB5 LRMDA IDH2 GPR153 THOC6 EVC PNMA6A CIB1 DKKL1 FLII TCF24 COL20A1 NYNRIN DNAJB14 ABHD6 CSNK1G2 LIN9 LAG3 KDM4B XKR5 TTLL9 DUSP15
AFMID PTPN3 PALM2AKAP2 IGF2R GBX2 CIMAP1B TMEM38A DENND2D DMTN KCNT1 BARHL2 TESK1 ILDR2 SMPD3 ENOPH1 COX17 FAM90A14 FEZF2 SERTAD4 HOXB4 KATNAL1 PKNOX1 SLC27A6 SAMD5 ATP5PD
ZNF853 SH3RF1 NLK NPY4R2 TADA3 GIPC1 WRAP73 SLIT2 DENND10 ACKR4 FAM47E-STBD1 KDSR STX16 GALNT10 ENC1 ICA1 OLFML2B ADSS1 RHBDL1 PERP SYNJ2 TTC3 PBX3 ELOVL4 CCNO
NOTCH2NLB HERC5 JUND ODAD2 KCNB2 SPOPL EOGT TLNRD1 MAP1S SLC45A3 PTPRS FIGNL2 RIMS3 CASTOR1 BACE1 SLURP2 NAAA FRMPD1 ALDH4A1 CCN2 ABCC8 SLC9A7 GJD3 HSDL2 POMC
KCNT2 ZNF316 COL9A2 APH1A TMEM132B EEA1 CUL7 KLF15 PLEKHG4B ZC3HAV1L PLEC PABPN1 ENG HOXD8 MILR1 TMEM170B RHPN2 KALRN DNAJC5 PNCK NCOA3 ABCA3 KLF13 DHX34 WASHC1
BRINP3 FBXW5 SERPINE2 RAB1A DCTN2 TKT FOXA1 ASAP2 KIF5C NT5C3B BMP2K TMEM263 LRRC14 PEDS1-UBE2V1 VPS37C KDM6B SAPCD2 FXYD7 GAS1 SMAGP ZBED4 SLC22A3 CUX2 HSF1 SYCN
CIZ1 FOXM1 TULP3 RTL8A FAM50A NKX3-1 CNNM3 PRELID1 RAB24 PPP4C DLL4 MYRF HS6ST1 SPINK2 DMRTC1 ERGIC1 ARHGAP17 DACH1 DIXDC1 NME3 NCMAP SPTBN2 FAM81A MFGE8 WASF1
SHISA8 NDUFAF8 NOP9 MRPS34 EML4 NETO2 CC2D1B PTPN9 TPGS1 DESI2 ERVMER34-1 FEM1C CDAN1 LNX1 SRSF12 CAPN5 AKR7A2 VWCE NEFM LIX1L CDC37 UBAC1 KLF14 STKLD1 PPP1R3G
TMCC2 KIF13A ATL3 ZNF641 GRIN2C USHBP1 ADAMTS8 BARX2 HMX3 CCND2 ELOF1 MOSPD1 VCX2 SYNCRIP AAMP PAG1 TBL1Y FAM20C MMGT1 KMT2A ZFAND3 SOX17 NFATC1 ATP2B1 PTGES2
INTS6 KIAA0930 ABL1 TRAK1 CACNA2D1 ARID3C SAMD11 ADAM10 DDIT3 HERC3 FLRT1 IRF2BPL KCTD8 PHIP USP32 HAPLN4 UNC119 PKNOX2 POFUT1 PLAGL2 RNF130 MAEL SP4 INSM1 CD8A
MYO5C ZNRF1 SYNGR1 C5 REM2 SREBF2 GJB6 NUDT12 SSR1 ESPN HCK WHRN MMP11 PLCB3 SNX16 USP39 CLASP1 RAB5A KCNE5 HAS2 AJAP1 ANKRD13D CADPS2 UTRN TWIST1
NADK2 HHIP PNMA3 SORCS1 CDK4 MMD CLIC3 ADAMTSL4 NACAD TCF7L1 LYSMD4 CYLD RBMXL1 KYAT3 MYCL BAZ1B FAM110A C1QL1 EXOC2 GDF15 SLC7A6 DEAF1 DENND2A NRG2 TSPAN2
CAVIN1 TADA2A TP53BP2 SFRP2 TMEM131L PWWP2A GEMIN6 SRSF7 BEX2 TCEA1 NRP1 FAM124A ATP6V0A2 DLGAP1 KDM3B MYH9 BHLHE22 DCLK1 DOK6 BOLL RAB31 ANKRD30A CHRNA3 CFAP97 WNT10A
NALCN PPP1R12C ZNF639 GCGR HOATZ TRAP1 DACT2 KPNA4 SLC25A17 YPEL5 FAM168A EXD3 NOXA1 TSPAN31 ADAMTS17 ARAP3 CSGALNACT1 USP42 ARHGEF1 VPS18 NUTF2 KRT86 CERS6 ANKRD10 ZNF616
PLEKHH3 KRTCAP3 RAB33A CYFIP2 MED6 GPR180 WNT7B CHN1 ADCY9 PRRC1 CCBE1 HAND2 KCNS2 AHCYL2 RAB8B FAM228B PPIA ZAR1 CKS1B REEP6 DNAH3 RRP36 BRD10 AK1 CDC25C
BCL11B VAV3 CD24 SLC29A2 GPR146 COL4A1 LRCH4 MTHFR ERC2 UNC5C CHST12 ARHGEF4 TCFL5 LRBA MRPL11 EHD4 DMBX1 RNF144A FBXL13 SLC52A2 MAP7 RTKN2 TMDD1 LGALS7B IRX1
CACNA2D3 SKAP1 HEY1 PRSS12 NRG4 HS3ST6 GOLGA8G HOMER1 SLITRK1 RHOT2 CBL PPARD S100A7A POLR2H SEC14L5 PCBP3 SPRY4 DGKD ARHGAP42 FLT3 MACROD1 OPA3 HOXC13 BRI3BP PPHLN1
YAF2 SRR MAGEA6 ATXN7L2 LGR4 KLF2 HNRNPK SSTR4 GRHL1 CRACDL SETD5 RNFT2 SPRING1 ENHO TMEM88 CAMKV ADAM8 RAP1GAP PIP4K2A SUSD3 THAP12 GVQW3 ERBB4 PELI1 IGF2BP1
AKTIP WSB2 METTL21A ASF1B FLVCR2 SOCS6 ACD LGI2 PEAK1 KL NAB2 ICOSLG NTSR1 DCTD FOXJ2 EN1 PHF21B TMED8 LIF SEMA4A ATXN7L1 SNAP25 HR PHC2 FBXO39
PPP4R3A HCN2 ZNF57 LRRC45 EMILIN3 BICDL2 LAMC1 DNAJC30 BUD23 VARS1 PCGF1 CAMSAP3 TMEM187 PTGER3 BAIAP2 DCAF12 MAP3K8 ZNF503 KLK1 CORIN RRBP1 TRAPPC9 KCNV1 KCNA6 PTMS
SFTPC ING1 JAKMIP3 BEND4 SCN4B MYPOP AK8 ARF3 FBXW4 ACSL6 LETM1 STX1A ADRA2C KISS1R EPHB2 NOTCH1 LINC02210-CRHR1 GRIN2D ALPP CYP26B1 PSMD2 GLIPR2 GAREM1 ACTL6B NID1
SHISA5 XKR4 ST3GAL2 ESYT2 SOCS3 L1CAM EPHB6 LDB2 RABL6 OTUD5 RGCC TSPAN17 NPDC1 FZD8 BCL7B VWA1 PCDH1 SRSF2 SOX5 PPP2R2D ZNF761 ISG15 CYBC1 MPND WNK3
S100A13 BARD1 DENND1B MCL1 EIF4E3 RETREG1 ELAVL1 SRXN1 MRGPRF GJD2 EBPL HES3 YBX3 KCNQ4 TOB2 SPESP1 ACRBP TRIM25 PYM1 TNFRSF21 PAXIP1 GRIA3 COL1A2 COPRS CTSD
NPC1 CHCHD7 CSNK1D MTCL2 RBX1 NXPH3 VEGFB PITRM1 ADGRA1 SMIM14 ERLN BLTP3B FAM90A17 FAM90A16 FAM90A9 FAM90A8 FAM90A18 TMEM178B NHP2 RNF24 CPEB2 BHLHE41 ZNF888 MCAM LDLRAP1
UBE2W TCEA3 PLD2 CCDC71 ATP9B HOXC12 TMEM208 SYT7 LARP4B IRX3 MAP3K7 YWHAG GAST CENPT SYNGR4 DNAJC13 PPEF1 NKAIN1 WNT11 TRIM67 CNOT4 BHLHE23 DIPK1C MAPK8IP1 SENP5
ZDHHC20 EXOSC6 FHOD1 RAB3A TMEM131 C1QL3 PPP1R14A TMED7-TICAM2 PLIN3 PACS1 RMC1 CORO2A MCUR1 LNX2 ZFP62 SURF4 ELF2 GSC2 IRX4 USP22 APOA1 AMELY HRH3 NLRP3 LRRC8E
RC3H1 AMN1 EFNA3 ILKAP BCAS4 OOEP C2CD5 NUCKS1 GAMT SUSD1 ADAM19 GAB3 DNAJB2 GTF2IRD2B HGSNAT YWHAZ WDR1 LMX1B KCNC1 ADAMTS15 CRAT HMG20A BNIP2 ACSL4 SLC37A4
MAST3 GOLGA8K MPPED2 ARHGEF3 CCDC92 RPS6KA3 SLC39A1 SOX8 CHST8 CIART BMPR2 ADRA1D PRSS22 GOLGA8R GOLGA8O PURA UBE2QL1 MYBL1 XKR9 ACTN1 GPR50 PRKCZ SMIM38 PDCD7 ACAP2
ZNF281 MRPL20 PHF20 MINDY4 MLXIP DUSP12 TOB1 FOXD3 RARG TMTC4 TIGD3 RFX1 DCAF12L1 MPZ MEMO1 RAI14 FTH1 PCDHA4 ZFP36L1 RAP1GAP2 A4GALT SSX4 IQCC PLPP4 WBP1
N4BP2 FGFR1 THEMIS2 SLC35E1 ANXA5 PIK3AP1 TPM2 UBE2N ABCC4 ARAP2 USP24 ANKDD1A CARNMT1 LGI3 SETD1B ADAMTS18 STOM NIFK CYTH2 STYXL1 NDN TK1 WIF1 LONRF1 CCAR1
GAB2 UGGT1 SAMD10 OSGIN1 ATP9A AKAIN1 PRR36 TMEM134 GABRA6 UBAP2 PXDC1 LOX APIP OGFRL1 DCAF11 MAGED4 STOX2 ZYG11B PRR5 TIAM1 SEC61A2 TRANK1 TESC SGPL1 TTC9B
ARHGEF5 RARRES1 CD248 ACAP3 LCTL VGLL3 FMNL3 JAG1 TRPM5 ZDHHC14 ST14 RBM38 PLCE1 KSR1 CCM2 SVBP ANKRD16 HSF5 TBC1D4 CAMK1 EMC8 VAV2 ATP6V0A1 IMPA2 FAM20A
CTDSP2 SPOP THAP11 ACTN4 ST8SIA2 ATP8B1 EPB41L4B THOC7 FAM246A ANAPC2 KCNH3 SEL1L2 SLC20A1 MICB PCGF6 TMEM276-ZFTRAF1 SSTR2 PLEKHN1 DSEL GREB1 PPP3CC PIAS1 SCRT2 AFAP1 REST
GRB10 GNPNAT1 FSCN2 PIP4P2 PDS5B KMT2B MAPK8IP3 MYDGF BLACAT1 TMEM120B EPHA7 KIF17 SOX3 ANKLE2 COG5 RANBP3 TONSL TNNI3 COPG2 TTYH2 EVI5L DNMT3B HES6 YRDC MAP4
PPP1R14B KCNH4 MMS22L PAPSS1 MYLIP ATP8B2 DEPDC5 SPMIP4 STIMATE STIMATE-MUSTN1 IQANK1 ZNF696 UPF2 TACC3 RAB5C SCUBE1 QSOX1 ABO TUBA1C NDRG2 NUDT8 LRP8 TSPAN14 JSRP1 RGS17
HOOK1 AMOT NUP62 CHST13 CACUL1 SYT2 SRRM4 PPP3R2 PHKA2 STBD1 TMEM47 HNRNPC PRDM2 KAT2A INPPL1 RHOV CHAD EFS KIF19 ABHD8 NOTCH2NLC PNMA2 GFUS CCNL2 RASAL1
NUMBL TMEM143 LRRC20 TSTD1 ISG20L2 RCOR1 DYNLT1 FUNDC1 ASPHD2 FOXP4 PIK3R1 CCDC93 GNA14 ADAT3 MATN4 ATP6V0C EDEM1 ADAM11 CACNA2D4 UNC13A SYT6 ADCY2 PLPP1 PROB1 SCAF8
